Wnt signalosome assembly
Danio rerio, ZFIN single-gene phenotypes, by affected structure or process

The aggregation, arrangement and bonding together of a set of components to form a Wnt signalosome.

Identifier: GO:1904887
Synonyms: LRP5/6 signalosome assembly; LRP5/6 signalosome formation; Wnt signalosome complex assembly; Wnt signalosome complex formation; Wnt signalosome formation; Wnt-LRP5/6 signalosome assembly
Parent terms: is a protein-containing complex assembly
Aspect: biological process

Genes whose perturbation gives this phenotype (2):
- mecom (MDS1 and EVI1 complex locus): (increased rate) mecom<co1005/co1005>; ba2Tg/ba2Tg ZDB-PUB-220225-2
- prdm16 (PR domain containing 16): (decreased rate) prdm16<co1006/co1006>; ba2Tg/ba2Tg ZDB-PUB-220225-2
